# Tight Junction Assembly (JAMs)

Organism: Homo sapiens
Source: Enrichr library Elsevier Pathway Collection
Set type: genes taking part in a curated pathway
Resource: http://www.transgene.ru/disease-pathways/

Genes (23):
AFDN CASK CDC42 CDK4 CGN EPB41 F11R JAM2 JAM3 LLGL1 MAGI1 PARD3 PARD6A RAC1 RHOA SMURF1 SPTAN1 SPTBN1 STX4 TIAM1 TJAP1 TJP1 YBX3
